Organism: Gallus gallus
Source: Gene Ontology annotations
Aspect: biological process
Evidence codes: IBA biological aspect of ancestor; IEA electronic annotation

Genes annotated directly (3):
- SEC63 (SEC63 homolog, protein translocation regulator): involved in, IBA; IEA
- GET4 (golgi to ER traffic protein 4): involved in, IEA
- SGTB (small glutamine rich tetratricopeptide repeat containing beta): involved in, IBA

Further genes annotated to more specific terms (4):
SEC62, SEC61A2, HSPA5, SEC61A1

GO term: post-translational protein targeting to endoplasmic reticulum membrane
The targeting of proteins to a membrane that occurs after their translation. Some secretory proteins exhibit posttranslational transport into the endoplasmic reticulum (ER) lumen: they are synthesized in their entirety on free cytosolic ribosomes and then released into the cytosol, where they are bound by chaperones which keep them in an unfolded state, and subsequently are translocated across the ER membrane.
Identifier: GO:0006620
Synonyms: posttranslational endoplasmic reticulum membrane targeting; posttranslational endoplasmic reticulum protein-membrane targeting; posttranslational protein endoplasmic reticulum membrane targeting; posttranslational protein targeting to endoplasmic reticulum membrane; posttranslational protein targeting to ER membrane; SRP-independent endoplasmic reticulum protein-membrane targeting
Parent terms: is a protein targeting to membrane; is a protein targeting to ER
Child terms with annotated genes: post-translational protein targeting to membrane, translocation (5)
